hereditary systemic amyloidosis 1
Danio rerio, Alliance of Genome Resources disease annotations

An amyloidosis that is characterized by a loss of sensation in the extremities, cardiomyopathy, nephropathy, vitreous opacities, and CNS amyloidosis resulting from abnormal deposits of amyloid protein in the body's organs and tissues and has material basis in autosomal dominant inheritance of mutations in the TTR gene.

Identifier: DOID:0050638
Synonyms: amyloidogenic transthyretin amyloidosis; ATTR amyloidosis; ATTRm amyloidosis; Corino de Andrade's disease; familial transthyretin amyloidosis; familial transthyretin cardiac amyloidosis
Parent terms: is a autosomal dominant disease; is a heart disease; is a Familial Amyloid Polyneuropathies
Evidence codes: IEA electronic annotation

Associated genes (1):
- ttr (transthyretin (prealbumin, amyloidosis type I)): implicated via orthology, IEA based on TTR (Hsa), Ttr (Mmu)
